Organism: Mus musculus
Source: Gene Ontology annotations
Aspect: molecular function
Evidence codes: IEA electronic annotation; ISO sequence orthology

Genes annotated directly: enables, ISO (5):
Axin1, Tcf7l2, Lef1, Strn3, Chd8

Genes annotated directly: enables, IEA; ISO (4):
- Cnot1 (CCR4-NOT transcription complex, subunit 1)
- Ctnnbip1 (catenin beta interacting protein 1)
- Strn (striatin, calmodulin binding protein)
- Strn4 (striatin, calmodulin binding protein 4)

GO term: armadillo repeat domain binding
Binding to an armadillo repeat domain, an approximately 40 amino acid long tandemly repeated sequence motif first identified in the Drosophila segment polarity protein armadillo. Arm-repeat proteins are involved in various processes, including intracellular signaling and cytoskeletal regulation.
Identifier: GO:0070016
Synonyms: Arm repeat domain binding; armadillo domain binding; armadillo repeat binding
Parent terms: is a protein domain specific binding
